Set: Pregnancy Complications
Species: Homo sapiens
Database: Harmonizome dataset CTD Gene-Disease Associations
Link: http://ctdbase.org/detail.go?type=disease&acc=MESH:D011248
Set type: disease
Association: gene-disease associations by manual literature curation
Measurement: association by literature curation

Genes (983):
HSD11B2, JAK2, FAAH, CAT, IFNG, TNF, CYP1A1, DUSP1, PRL, UGT1A1, AKT1, IL2, CYP1A2, VEGFA, LHB, NR3C1, MAPK3, MAPK1, CASP3, BDNF, CTNNB1, IL1B, TH, IL6, FOSL2,
AR, EGR1, FAS, FOS, BAX, GJA1, CYP19A1, CCND1, ALB, BCL2, MAPK8, CYP1B1, CYCS, PRKCA, MYC, GSTO1, JUN, ICAM1, PIM1, NTRK2, NEFH, ESR1, IL4, PTGS2, CDC14B,
FOSL1, CYP17A1, CDKN1A, FOSB, NOS2, CYP3A4, ATF3, JUND, AHR, CALR, SLC13A2, GSTP1, UGCG, NR1I2, GPX1, THBS1, CCN2, ALDOC, CYP2E1, GAPDH, DDIT3, ABCC3, CALM1, DRD1, FST,
GADD45A, JUP, ODC1, PHB1, ITPK1, CDKN1B, UNG, NQO1, TTR, KLF9, IGFBP2, HSPA1A, CTSB, CDH1, CKB, FGB, SEPTIN4, BHLHE40, ORM1, CAV1, NCOA3, CCL2, TYK2, FGA, GSTM1,
CYP2B6, HSP90AA1, PCNA, DRD2, SOD1, FKBP5, ABCC4, STAT3, IL10, CAP2, RAF1, IGFBP5, FAM107A, ABCB1, ST3GAL6, PGR, CEBPD, AP1S1, FSHB, PRKCB, MAOB, CD151, GSK3B, TP53, HMOX1,
PTPRG, LEP, ARNT, TOP2A, GFRA2, ATP5F1D, ANXA5, G6PD, EGFR, PFKFB3, DUSP6, CASP8, MFAP4, HSD17B2, PMEPA1, TSPAN1, CCND3, SOCS2, GPX3, ACSL6, HSP90B1, HIGD1A, AREG, SLC7A5, CRYAB,
COL1A1, SRGN, PCK1, MMP13, ATP5F1B, HSPB1, CXCL10, TRIB3, SERPINB2, IGFBP1, CXCL5, HMGCS1, BTG2, PDLIM7, ATF4, ATP1A1, RELA, GPT, PHF1, TF, SMAD2, PDE4B, CCNA2, RPS19, BACH1,
EBI3, PLIN2, G0S2, SOD2, MMP3, NR1I3, HIF1A, ALDOA, EPHX1, TOB1, MTFR1, IL1A, SLC16A3, CP, HPGD, ITGB5, WARS1, MAL, RAD17, ACTN2, LPAR1, FGFR1, SLC2A3, OXT, MMP14,
CSNK2A1, TAGLN, MT1A, BMAL1, CTSL, IGFBP3, CREB1, HSPD1, KRT17, HIPK2, ABCC1, THY1, SLC3A2, SATB1, CSF3R, LZTFL1, PRNP, GSTT1, PF4, ENO3, DLG4, ADIPOR2, LGALS3, NGF, PPFIBP1,
ANPEP, TDRD7, PIK3C2A, GNAT1, SCG5, MAFB, OCIAD2, CD36, CHRNE, RAD51, S100A8, IL18, GDF15, SULT1A1, BIRC5, GSR, NFKBIZ, FOLR1, SPTBN1, EPHX2, CXCL8, CLU, VIM, SLC7A11, CEBPB,
RRM2, IRS1, NFKB1, TIPARP, FZD5, CCNB1, UHRF1, RAN, MDM2, AFP, NRTN, MID1IP1, VCAM1, ADAMTS1, ABCC2, COL3A1, PPP1R15A, ABCG2, TUBA1A, ETFDH, EHMT2, HSPA1B, GJB2, LPL, TAC1,
MAOA, PLPP3, ELOVL2, DDX5, EFNB1, BCL2L1, KCNK1, IL33R, DKK1, CNR1, LRRFIP1, OLFM1, SNCA, SGK1, NUPR1, SAT1, PARP1, PHGDH, TMEM54, ECH1, BID, GCLC, SERPINE1, GDF10, RHOU,
PDYN, CX3CL1, CHEK1, PLCXD1, NPRL3, MAN2B2, AFMID, SYT13, MCM5, ITGB3, GSTA2, BUB1B, FABP5, PIK3CA, FCER1G, GPT2, CMBL, CRIP1, GLIPR1, UGT1A6, SCARB1, PBX1, CD44, IGF1R, STAT5B,
CDK5, CYP2A6, ENC1, LSP1, SQSTM1, AIMP2, HAP1, HPS1, S100A4, RAMP2, MPO, HSD3B2, CXCL12, IGF1, GAD1, GSN, SLC1A2, ADORA2A, ALDH2, PTN, PSMD12, LOXL1, TSC22D3, ITGB1BP1, G6PC3,
FOXO1, PHYH, CCT2, GFAP, MMP9, TUBB2B, CITED2, UGT1A8, F2, IVNS1ABP, RAB31, SLC10A1, UBE2C, SLC37A4, CFI, ADCYAP1, NR4A1, THRA, POMC, MDK, TNFAIP2, PDE4DIP, BLOC1S6, DNAJC15, SERTAD4,
ADRB2, MT2A, PPARG, CDKN1C, ELF3, KDR, NOS3, MBP, INHBA, FMO1, AURKB, TSC22D1, MMP2, PRLR, TPD52L2, ERBIN, TTL, TTC23, ALAS1, LDLR, CASP4, NINJ1, LMCD1, PDIA3, SLC8A2,
ACHE, MYH10, ACTG2, SAMM50, ULK2, SRC, BMP4, PEBP1, MX1, AVP, CAMK2B, ABCD3, EFNB2, DOK4, FPR1, THRB, PRDX2, EGR2, MKI67, SLC39A8, CKS1B, KLF6, SLC6A6, STAT6, GYPC,
SKI, EFNA5, EPHA7, CHCHD3, CPLANE2, PIK3R1, CXCL14, NCAM1, NEDD4L, ALAS2, BMP6, HBEGF, SLC1A4, PCBP1, PI4K2B, ACIN1, HSPA9, CYP2C19, ALDH1A3, TLR4, HSD11B1, TGFBR2, BNIP3, GUCY1A1, BCAT1,
ARHGDIA, AMPH, XRCC5, STAT1, SEMA4D, LDHA, RGS2, XDH, PTGER3, SC5D, FGF2, PKM, YWHAE, SNTG2, PPP2R5C, MUC4, ITGB1, KCND3, TFRC, HSPA5, MET, PPP1R3C, ANXA2, EGR3, ETS2,
MEG3, GGPS1, WNT5A, DUT, ALCAM, ALPP, ALDH1A1, SCD, ATP1B2, AKAP12, FOXN3, HCP5, DIPK1C, AP5M1, TGM2, CCNG1, STAR, SLC31A1, CCNA1, MTHFD2, RND3, SLC17A6, SCG2, GMDS, JDP2,
RETREG1, CSTB, ATP5F1A, STAT5A, E2F8, ALDH6A1, ATRX, IGFBP6, ANGPTL4, KRT8, TXNIP, CREBRF, ETHE1, CTSZ, EIF5, FKBP4, ADA, ACP5, ACAT2, ANXA1, ACOX1, ABCC12, CCNF, FNTB, TOMM40,
VWF, TCF4, TKT, SOX4, NPY, EDNRB, EPCAM, SDC4, TGFB2, BRCA1, NME7, NUP88, WEE1, SLC19A1, GRIA1, SMAD7, ALPL, PPP1R2, MAPKAPK3, LAMA4, TJP3, EXO5, CEP131, DIAPH1, PCK2,
CENPF, FADS1, STC2, NTF3, FYN, IFNB1, SOX9, PCP4L1, STXBP1, RALGDS, KISS1, ARL4D, GTPBP2, ASGR1, CXCR4, CD68, ENO1, SLC18A2, ABCC5, DNMT3B, PLCG1, ADRA2A, TPM3, GSTM5, ACAA2,
SLC22A7, AACS, HMGN2, GNAO1, CASP9, E2F1, GCLM, ACBD7, RSPRY1, TXNRD1, NAGPA, LCN2, RPL10A, TGFBI, EZR, MAG, PFN1, ARAF, GABARAPL1, GSTM3, CDK2, GSTT2, NR1D1, IL1R2, TYRO3,
PHIP, ACTB, ID2, H1-10, SYN2, RPL22, FN1, EEF1A1, RBP1, C3, GEMIN8, MDP1, CLIP3, MARCKSL1, SLC26A2, CAMK2A, NCF2, CDC42, MARCKS, LTF, BAG3, PSAT1, PPARA, AGT, UCP2,
SLC25A37, L1CAM, LY86, CYP51A1, DPP4, GAP43, AKR1C3, CTSD, ATP1B1, APRT, TYROBP, EFHD1, NID2, RPS6KA2, RNF183, CYP2C9, NFKBIA, TGFB1, MGLL, HPCAL1, PPP2R2B, SPARCL1, PFN2, HCK, FGG,
KIF20A, PRKCD, CDKN3, CYP26A1, TSPO, CLIC1, ITGA7, HSF1, GCK, CDC25B, TGFB3, ASL, MTHFD1, BIN1, TNFRSF25, HSPB6, SLC46A1, CLDN7, ACSS2, ITPR3, TSC1, CADM1, ST3GAL1, DSP, SPRR1A,
TYMS, HMGB2, ALPG, KLF4, PRELID3B, CAPN9, TMEM68, FASTKD5, TMEM108, PER3, DIAPH2, PCSK6, MKNK2, SYNE1, CRIP2, SELENOP, PFKM, ETFB, SLC5A3, H2BC21, NAT1, SHMT2, COMT, ARG2, ITPR1,
RPLP0, ALDH5A1, GINS1, INHA, FCF1, SPP1, ADCK2, TIMP1, NRP1, MRAS, PC, CHRNA5, YWHAQ, GLDC, GABRG2, UGT2B17, MCM6, SLC13A3, KCNJ8, MAP3K6, AURKA, SLC40A1, ACADM, CALCA, NME2,
PALLD, KCNN2, DPYSL2, ATP1B3, HSPE1, CDH2, HSP90AB1, HBG2, CREG2, CDKL2, GSTA3, ANKH, DIS3, AP3S2, MLXIP, COX5A, PXN, RHOB, PTTG1, HSD3B1, HMGB1, MAP2K1, SPDL1, GOT2, TK1,
SLC16A1, RNF152, GPC2, ATG4B, HECW2, RPL29, HDHD2, SNRNP70, GPR39, PKNOX2, ACP6, ACOX2, CSRP3, CYB5B, AMBP, SLC27A1, HSPA8, HMGCS2, GREB1, OLFML3, JUNB, AK1, YWHAB, ZBTB16, HSD17B10,
CHKA, DYNLL1, IFITM1, CSRP2, FOXO3, FDFT1, CYP11A1, FXR2, CBFA2T3, CUEDC2, DLX4, IGFBP7, PEX1, POLD1, HINT2, H2AX, SLC2A2, IL1R1, BAD, APOC1, PDK4, TST, APOE, LOX, G6PC1,
S100A9, FOXP1, ACSL5, PDGFA, SPARC, SIN3A, NPR3, SLC16A6, AKR1D1, DDX27, MAT2B, TUBB1, ELMOD3, MECR, PRSS16, RAB43, ELF4, MLH3, SERPINA3, DEPP1, PIK3CD, TMEM97, NOLC1, CLK1, GRIA2,
PSMB8, SHH, SFRP2, IGF2R, POLA1, CAB39L, WIPI1, RB1, EPHA2, GATA2, PPP2R2C, CASP2, SLC7A10, DNMBP, IGSF8, SYNM, VPS41, HOMER3, LDB2, WNK4, HTR3A, SREBF1, FOXA2, PSMA2, HHEX,
RPS6KA3, MOS, CYP26B1, HSPH1, GNAI2, PVR, PLA2G4A, AVPR1B, ATP8B2, MEP1B, GTPBP1, GPSM1, CAMTA1, OLA1, AHRR, SFTPB, MAPKAPK2, AVPR1A, PRKCE, CHRNA4, FAM153A, CA2, GAMT, ADH1A, NFIX,
APP, CA3, ZNF428, ZNF415, DBH, OSBPL8, MMP23B, SDAD1, HLA-G, QTMAN, CREB3L2, SYT11, CTSA, THOC2, MARK1, MFGE8, ZFP36L1, CGA, EXOSC9, ENPP5, TRIP13, CD47, NHERF1, RARA, GRIA3,
ID3, ESR2, KRT18, TNNI3, H1-2, NUCLEOLIN, NR2F2, TFPI, NFE2L2, CDK4, HSPA1L, AKAP5, LYPLAL1, TNFRSF9, TMEM47, SIPA1L1, RYR3, GLUD1, RAB24, GSTK1, SLC25A45, APOD, MAPK10, KRIT1, CDK19,
MYBL2, F2RL1, PTBP2, CHUK, RASGRP2, AK4, ACACA, APOB, DDAH1, ACACB, CDCA8, EIF5A, ECHS1, RPL6, FABP1, MAP2K2, PRDX1, BCL2L11, RCAN1, SLC6A20, ALDOB, SPTAN1, RAB3IL1, SNRNP25, IKBKG,
PHLDA2, TLK2, GNG4, ASNS, PFAS, HSPBAP1, ID1, CRH, MAT1A, CFLAR, GPD1, SPC25, CCNE1, PLPPR2, ACTA2, MEOX1, VWA5A, ECT2, LEF1, EEF2KMT, SOX13, PLD1, FHL2, RAB15, TSPAN12,
CPEB1, GNG12, WDR45, GAR1, CCNB2, RPRD2, OLR1, VNN1
